Organism: Nakaseomyces glabratus CBS 138
Source: Gene Ontology annotations
Aspect: biological process
Evidence codes: IEA electronic annotation

Genes annotated directly (1):
- CAGL0D04048g: acts upstream of or within, IEA

Further genes annotated to more specific terms (44):
ATP1, ATP2, ATP9, CAGL0A00517g, CAGL0C01287g, CAGL0C02959g, CAGL0D04422g, CAGL0D04708g, CAGL0E01353g, CAGL0E01617g, CAGL0E01969g, CAGL0E05346g, CAGL0E05940g, CAGL0E06204g, CAGL0F08987g, CAGL0G07337g, CAGL0H03938g, CAGL0I01562g, CAGL0I02508g, CAGL0I04312g, CAGL0J00627g, CAGL0J01870g, CAGL0J09900g, CAGL0L03476g, CAGL0L03498g,
CAGL0L05126g, CAGL0M00660g, CAGL0M04301g, CAGL0M13233g, CCH1, CNH1, ENA1, FRE6, FTH1, FTR1, MID1, PIL1, PMA1, STV1, TRK1, VMA1, VMA13, VMA2, VPS34

GO term: monoatomic ion transmembrane transport
A process in which a monoatomic ion is transported across a membrane. Monatomic ions (also called simple ions) are ions consisting of exactly one atom.
Identifier: GO:0034220
Synonyms: ion membrane transport; transmembrane ion transport
Parent terms: is a monoatomic ion transport; is a transmembrane transport
Child terms with annotated genes: monoatomic cation transmembrane transport (42); monoatomic anion transmembrane transport (3)
